Organism: Saccharomyces cerevisiae S288C
Source: Gene Ontology annotations
Aspect: molecular function
Evidence codes: IBA biological aspect of ancestor; IEA electronic annotation; IMP mutant phenotype; RCA reviewed computational analysis

Genes annotated directly (1):
- ERG8: enables, IMP PMID:1846667; IEA; IBA; RCA (part of ergosterol biosynthetic process; occurs in cytosol; has input ATP(4-); has input (R)-5-phosphonatomevalonate(3-); has output ADP(3-)); 2 more

GO term: phosphomevalonate kinase activity
Catalysis of the reaction: (R)-5-phosphomevalonate + ATP = (R)-5-diphosphomevalonate + ADP + H+.
Identifier: GO:0004631
Parent terms: is a kinase activity; is a phosphotransferase activity, phosphate group as acceptor
